Organism: Homo sapiens
Source: ChEA3 tissue library, urinary
Content: genes co-expressed with the factor in samples of this tissue

Co-expressed genes (300):
ZNF682, ZNF43, ZNF253, ZNF626, ZNF91, RP11-255H23.2, IPO5P1, ZNF486, ZNF439, ZNF708, ZNF254, ZNF649, ZNF737, ZNF90, ZNF738, BNIP3P10, BNIP3P24, ZNF493, AC006539.3, CTC-559E9.13, ZNF33A, ZMYND8, ZNF440, FNTA, BNIP3P8,
SERINC5, ZNF558, ZNF257, ZNF562, BNIP3P17, MBTD1, ZNF100, CCSER1, REL, BNIP3P25, IKZF2, ZNF107, ZNF443, FER1L4, RP11-420K14.6, ZMYM2, ZNF681, SEMA6A, BRAF, ZNF561, ARFGEF3, ANKRD13D, ZNF528, ZNF799, CYB5R2,
ZNF160, KDM5B, ARID2, BNIP3P39, ZNF66, ZNF846, BNIP3P27, TBX3, RP5-1049G16.4, TBL1XR1, ATF7IP2, TIGD1, ZNF662, ZNF292, ZNF551, ZNF730, BNIP3P16, CTPS2, ZNF320, BRI3BPP1, KATNBL1, ZNF321P, GSDMB, SDR42E1, ATP8B1,
ATF7IP, ZNF217, ZNF700, ZNF808, ZKSCAN1, DHRS2, CYP4Z2P, ZNF732, SNX31, APOL4, POLR2J2, ZNF195, ZNF586, FRY, RP11-332O19.2, SGPL1, ZNF559, RP11-507K12.1, ZNF616, RP11-124L9.2, ACER2, RNF19A, USP3, CDIN1, ZNF141,
TRAK1, DGKH, GTF2I, ZNF611, HLA-DQA1, ZNF69, SPIDR, HECTD2, ADAM10, ESRP1, TULP1, ZNF525, POU5F2, CDC42EP3P1, VPS13B, ZFC3H1, ZNF836, RABGAP1L, ZNF680, ZNF577, SRPK2, ZNF587B, CYP4F12, POC1B, CTC-260E6.12,
ACOXL, ADNP, TMC7, UGGT2, ZNF506, USP31, HSPE1P11, ZNF418, RP11-22B10.3, ZNF134, TSHZ2, DDI2, ETV6, GCNT4, B4GALNT2, POF1B, AC091492.2, AVL9, ZNF571, TPM3P9, LARGE1, RP11-705C15.2, BPTF, PHF14, ZNF610,
PGAP1, RP11-556O9.3, ZNF552, ERVW-1, CACNA1D, SZT2, ZNF826P, FSIP2, SLC68A2P, CMYA5, RP11-8L18.3, KRABD5, AGO4, TOP2B, CYP19A1, ZDHHC20, GSTO2, ZNF433, RP11-89K10.2, COA1, CRIPTOP5, CYP3A5, AHR, GABPB1, SCAF11,
PIK3C2B, ARFGEF1, TXLNGY, OMG, ZNF28, ZNF211, RP11-420A21.1, ACSM6, ZNF814, ARHGAP32, MYCL, RP11-556O9.4, SPG11, SIDT1, ACP6, INTU, DDHD1, ANKMY1, BAZ2B, CTD-2331H12.5, RPL37P1, SPIN2A, LIMD1, TRIM24, VSIG10,
RPL9P30, CXADR, ZNF671, MAML3, SPDYE8, NAIP, NFX1, ASCC1, PTK2, CENPUP2, LPP, CCNT2, KB-1562D12.2, ZNF33BP1, SLX4IP, KLHL7, ARID1B, ZNF813, TRERF1, RP11-1023L17.1, TANC2, TMEM154, PSMD10P1, BNIP3P26, ADGB,
BRWD1P3, FRK, CROT, B3GAT1, ALG13, AC003989.4, DENND4C, ICA1, AP000769.1, INPP4A, ZNF436, USP6NL, SHISA9, ZFP14, EXOC4, CTD-2062A1.2, EMP2, ZNF544, BNIP3P40, RP1-315G1.1, MINDY2, SPDYE3, ADAM32, ZNF823, ZNF880,
MAK, SMG1, SLC38A2, ZNF429, AC006461.2, ZNF84, ZNF266, ZNF83, ADAD1P2, RP11-162G10.1, GRHL2, MARK3P1, NADSYN1, NDUFS5P1, SLTM, RP11-393I2.2, ZNF480, ZNF623, BNIP3P42, LCOR, DENND2D, BMP3, NFAT5, ZNF426, SH3TC2,
RPS27P1, RP11-22C11.1, C8orf44, SUPT20H, RP11-453N18.1, PGBD2, IQANK1, AAK1, TET2, ICE2, PLA2G2F, RP4-620E11.4, SALL4, NAALADL2, INPP4B, PPARG, RP11-995C19.2, SYTL2, ZNF85, SMG1P1, GOLGA6L9, RP11-188C12.2, ACSBG1, SPDYE16, ZNF33B

Transcription factor: ZNF93 (zinc finger protein 93)
